Organism: Homo sapiens
Source: Harmonizome dataset PFOCR Pathway Figure Associations 2023
Set type: pathway

Genes (14):
MMP12 FGF2 IL18 VEGFA BMP2 MMP10 COL14A1 HBEGF VEGFC FGF9 FOS IL11 CDKN2C EREG

Set: PMC2824740__F5
Strain-induced quantitative mRNA-expression analysis of PDL cells related to MAP-kinase signalling and cell cycle, ECM and integrins, and growth factor pathways (Pathway Figure Optical Character Recognition, )
Study: PMC2824740
Link: https://pfocr.wikipathways.org/figures/PMC2824740__F5.html
